# cardioblast differentiation

Organism: Bos taurus
Source: Gene Ontology annotations
Aspect: biological process
Evidence codes: IEA electronic annotation; ISS sequence or structural similarity

The process in which a relatively unspecialized mesodermal cell acquires the specialized structural and/or functional features of a cardioblast. A cardioblast is a cardiac precursor cell. It is a cell that has been committed to a cardiac fate, but will undergo more cell division rather than terminally differentiating.

Genes annotated directly (2):
- ECE2 (endothelin converting enzyme 2): involved in, IEA; ISS
- TGFB2 (transforming growth factor beta 2): involved in, ISS

Further genes annotated to more specific terms (5):
GREM1, MYOCD, NOTCH1, SRF, TBX2

Identifier: GO:0010002
Synonyms: cardiac precursor cell differentiation; cardioblast cell differentiation
Parent terms: is a cardiocyte differentiation; is a stem cell differentiation
Child terms with annotated genes: cardiac muscle cell myoblast differentiation (5)
